# collagen type XVI trimer

Organism: Homo sapiens
Source: Gene Ontology annotations
Aspect: cellular component
Evidence codes: IEA electronic annotation; TAS traceable author statement

A collagen trimer containing alpha(XVI) chains; type XVI trimers can associate with microfibrils.

Genes annotated directly (1):
- COL16A1 (collagen type XVI alpha 1 chain): part of, TAS PMID:1284248; TAS PMID:21421911; IEA

Identifier: GO:0005597
Parent terms: is a FACIT collagen trimer
